Organism: Caenorhabditis elegans
Source: Gene Ontology annotations
Aspect: biological process
Evidence codes: IBA biological aspect of ancestor; IEA electronic annotation; IMP mutant phenotype

Genes annotated directly (4):
- ajm-1 (Apical junction molecule;Apical junction molecule ajm-1): involved in, IMP PMID:11715019; IEA; IBA
- pin-2 (LIM domain-containing protein pin-2): involved in, IBA
- unc-97 (LIM domain-containing protein unc-97): involved in, IMP PMID:9885243; IBA
- zoo-1 (Tight junction protein ZO-1): involved in, IBA

Further genes annotated to more specific terms (9):
- afd-1 (Afadin;FHA domain-containing protein;PDZ domain-containing protein)
- C06B8.7 (SRCR domain-containing protein)
- dlg-1 (Disks large homolog 1)
- let-413 (PDZ domain-containing protein;Protein Scribble homolog let-413)
- spv-1 (F-BAR domain-containing protein;Spermathecal Physiology Variant)
- tbcd-1 (Tubulin-specific chaperone D)
- ulp-2 (Ubiquitin-like protease 2;Ubiquitin-like protease family profile domain-containing protein)
- unc-7 (Innexin;Innexin unc-7)
- vab-19 (ANK_REP_REGION domain-containing protein)

GO term: cell-cell junction organization
A process that is carried out at the cellular level which results in the assembly, arrangement of constituent parts, or disassembly of a cell-cell junction. A cell-cell junction is a specialized region of connection between two cells.
Identifier: GO:0045216
Synonyms: cell-cell junction assembly and maintenance; cell-cell junction organisation; intercellular junction assembly and maintenance
Parent terms: is a cell junction organization
Child terms with annotated genes: cell-cell junction assembly (5); adherens junction organization (5); cell-cell junction maintenance (4); tight junction organization (1)
